Transcription factor: SMB (AT1G79580) (part 2 of 4)
Species: Arabidopsis thaliana
Database: AGRIS AtRegNet

DAP-seq targets, PMID 27203113, continued:
AT2G17010, AT2G17043, AT2G17050, AT2G17060, AT2G17070, AT2G17110, AT2G17160, AT2G17170, AT2G17210, AT2G17320, AT2G17442, AT2G17460, AT2G17477, AT2G17490, AT2G17540, AT2G17556, AT2G17610, AT2G17630, AT2G17660, AT2G17670, AT2G17710, AT2G17723, AT2G17740, AT2G17760, AT2G17830,
AT2G17845, AT2G17850, AT2G17880, AT2G17960, AT2G18140, AT2G18150, AT2G18193, AT2G18196, AT2G18200, AT2G18240, AT2G18270, AT2G18330, AT2G18370, AT2G18420, AT2G18480, AT2G18540, AT2G18570, AT2G18600, AT2G18690, AT2G18721, AT2G18780, AT2G18820, AT2G18840, AT2G18860, AT2G18890,
AT2G18900, AT2G18910, AT2G18970, AT2G18980, AT2G19010, AT2G19090, AT2G19100, AT2G19120, AT2G19150, AT2G19180, AT2G19200, AT2G19210, AT2G19220, AT2G19290, AT2G19300, AT2G19310, AT2G19350, AT2G19410, AT2G19460, AT2G19540, AT2G19650, AT2G19740, AT2G19780, AT2G19796, AT2G19803,
AT2G19825, AT2G19870, AT2G19880, AT2G19890, AT2G19910, AT2G19920, AT2G20010, AT2G20030, AT2G20050, AT2G20080, AT2G20150, AT2G20170, AT2G20298, AT2G20330, AT2G20350, AT2G20360, AT2G20362, AT2G20410, AT2G20465, AT2G20500, AT2G20562, AT2G20670, AT2G20690, AT2G20720, AT2G20910,
AT2G20921, AT2G20970, AT2G21080, AT2G21180, AT2G21188, AT2G21210, AT2G21230, AT2G21300, AT2G21350, AT2G21380, AT2G21420, AT2G21430, AT2G21440, AT2G21480, AT2G21510, AT2G21550, AT2G21560, AT2G21630, AT2G21680, AT2G21720, AT2G21725, AT2G21727, AT2G21780, AT2G21840, AT2G21850,
AT2G21980, AT2G22050, AT2G22080, AT2G22122, AT2G22145, AT2G22180, AT2G22210, AT2G22270, AT2G22335, AT2G22360, AT2G22520, AT2G22530, AT2G22620, AT2G22650, AT2G22790, AT2G22795, AT2G22802, AT2G22890, AT2G22942, AT2G22960, AT2G23040, AT2G23060, AT2G23110, AT2G23230, AT2G23270,
AT2G23300, AT2G23348, AT2G23360, AT2G23400, AT2G23440, AT2G23450, AT2G23650, AT2G23673, AT2G23680, AT2G23690, AT2G23700, AT2G23710, AT2G23755, AT2G23790, AT2G23808, AT2G23830, AT2G23834, AT2G23850, AT2G23870, AT2G23880, AT2G23940, AT2G24060, AT2G24080, AT2G24110, AT2G24130,
AT2G24140, AT2G24165, AT2G24170, AT2G24230, AT2G24240, AT2G24250, AT2G24290, AT2G24300, AT2G24310, AT2G24330, AT2G24340, AT2G24370, AT2G24390, AT2G24420, AT2G24440, AT2G24460, AT2G24510, AT2G24513, AT2G24545, AT2G24550, AT2G24560, AT2G24645, AT2G24650, AT2G24700, AT2G24760,
AT2G24791, AT2G24800, AT2G24945, AT2G24960, AT2G25040, AT2G25050, AT2G25052, AT2G25100, AT2G25130, AT2G25185, AT2G25200, AT2G25220, AT2G25310, AT2G25330, AT2G25360, AT2G25380, AT2G25409, AT2G25420, AT2G25430, AT2G25450, AT2G25460, AT2G25480, AT2G25500, AT2G25520, AT2G25530,
AT2G25560, AT2G25565, AT2G25605, AT2G25720, AT2G25730, AT2G25737, AT2G25780, AT2G25790, AT2G25890, AT2G25950, AT2G25975, AT2G26030, AT2G26130, AT2G26135, AT2G26210, AT2G26240, AT2G26450, AT2G26490, AT2G26610, AT2G26680, AT2G26695, AT2G26750, AT2G26780, AT2G26790, AT2G26800,
AT2G26850, AT2G26865, AT2G27060, AT2G27080, AT2G27090, AT2G27130, AT2G27180, AT2G27229, AT2G27270, AT2G27280, AT2G27310, AT2G27315, AT2G27410, AT2G27420, AT2G27440, AT2G27480, AT2G27505, AT2G27520, AT2G27570, AT2G27630, AT2G27670, AT2G27720, AT2G27730, AT2G27750, AT2G27770,
AT2G27790, AT2G27900, AT2G27930, AT2G27980, AT2G28010, AT2G28080, AT2G28085, AT2G28090, AT2G28130, AT2G28140, AT2G28150, AT2G28200, AT2G28270, AT2G28280, AT2G28315, AT2G28390, AT2G28400, AT2G28460, AT2G28490, AT2G28507, AT2G28510, AT2G28570, AT2G28580, AT2G28590, AT2G28605,
AT2G28671, AT2G28690, AT2G28710, AT2G28720, AT2G28770, AT2G28780, AT2G28790, AT2G28810, AT2G28870, AT2G28960, AT2G28970, AT2G29000, AT2G29010, AT2G29030, AT2G29040, AT2G29065, AT2G29160, AT2G29180, AT2G29220, AT2G29250, AT2G29270, AT2G29280, AT2G29300, AT2G29360, AT2G29370,
AT2G29430, AT2G29610, AT2G29620, AT2G29660, AT2G29670, AT2G29780, AT2G29790, AT2G29800, AT2G29810, AT2G29820, AT2G29860, AT2G29870, AT2G29920, AT2G29930, AT2G29970, AT2G29995, AT2G30020, AT2G30060, AT2G30090, AT2G30115, AT2G30220, AT2G30230, AT2G30270, AT2G30300, AT2G30310,
AT2G30380, AT2G30460, AT2G30505, AT2G30540, AT2G30550, AT2G30560, AT2G30600, AT2G30650, AT2G30660, AT2G30670, AT2G30710, AT2G30766, AT2G30830, AT2G30850, AT2G30940, AT2G30942, AT2G30960, AT2G31040, AT2G31050, AT2G31080, AT2G31110, AT2G31210, AT2G31220, AT2G31271, AT2G31345,
AT2G31390, AT2G31410, AT2G31460, AT2G31520, AT2G31550, AT2G31560, AT2G31700, AT2G31725, AT2G31730, AT2G31751, AT2G31850, AT2G31930, AT2G31990, AT2G32020, AT2G32050, AT2G32070, AT2G32110, AT2G32140, AT2G32150, AT2G32160, AT2G32235, AT2G32315, AT2G32350, AT2G32360, AT2G32415,
AT2G32450, AT2G32490, AT2G32500, AT2G32550, AT2G32560, AT2G32710, AT2G32750, AT2G32760, AT2G32850, AT2G32880, AT2G32905, AT2G32970, AT2G33000, AT2G33051, AT2G33090, AT2G33140, AT2G33160, AT2G33170, AT2G33180, AT2G33190, AT2G33205, AT2G33300, AT2G33320, AT2G33350, AT2G33370,
AT2G33420, AT2G33430, AT2G33520, AT2G33620, AT2G33680, AT2G33780, AT2G33850, AT2G33855, AT2G34000, AT2G34010, AT2G34020, AT2G34030, AT2G34060, AT2G34080, AT2G34170, AT2G34240, AT2G34270, AT2G34280, AT2G34300, AT2G34320, AT2G34340, AT2G34350, AT2G34360, AT2G34380, AT2G34510,
AT2G34530, AT2G34540, AT2G34580, AT2G34610, AT2G34620, AT2G34655, AT2G34740, AT2G34820, AT2G34835, AT2G34890, AT2G34910, AT2G34930, AT2G35070, AT2G35080, AT2G35120, AT2G35140, AT2G35155, AT2G35200, AT2G35260, AT2G35360, AT2G35380, AT2G35382, AT2G35390, AT2G35420, AT2G35430,
AT2G35470, AT2G35585, AT2G35605, AT2G35615, AT2G35680, AT2G35880, AT2G35900, AT2G35945, AT2G36040, AT2G36110, AT2G36210, AT2G36240, AT2G36261, AT2G36295, AT2G36325, AT2G36355, AT2G36440, AT2G36470, AT2G36480, AT2G36500, AT2G36510, AT2G36540, AT2G36570, AT2G36580, AT2G36650,
AT2G36690, AT2G36695, AT2G36700, AT2G36710, AT2G36780, AT2G36815, AT2G36854, AT2G36860, AT2G36916, AT2G36950, AT2G37110, AT2G37150, AT2G37200, AT2G37290, AT2G37320, AT2G37370, AT2G37435, AT2G37440, AT2G37470, AT2G37520, AT2G37540, AT2G37660, AT2G37670, AT2G37730, AT2G37750,
AT2G37800, AT2G37820, AT2G37910, AT2G37950, AT2G37975, AT2G37980, AT2G38000, AT2G38010, AT2G38090, AT2G38100, AT2G38150, AT2G38255, AT2G38350, AT2G38365, AT2G38410, AT2G38500, AT2G38510, AT2G38520, AT2G38580, AT2G38646, AT2G38695, AT2G38790, AT2G38820, AT2G38840, AT2G38900,
AT2G38905, AT2G38920, AT2G38950, AT2G38970, AT2G39000, AT2G39040, AT2G39110, AT2G39170, AT2G39210, AT2G39240, AT2G39360, AT2G39415, AT2G39490, AT2G39500, AT2G39530, AT2G39590, AT2G39650, AT2G39690, AT2G39710, AT2G39725, AT2G39790, AT2G39850, AT2G39855, AT2G39865, AT2G39870,
AT2G39920, AT2G39960, AT2G40070, AT2G40095, AT2G40116, AT2G40130, AT2G40200, AT2G40230, AT2G40233, AT2G40240, AT2G40250, AT2G40270, AT2G40360, AT2G40390, AT2G40400, AT2G40420, AT2G40450, AT2G40530, AT2G40630, AT2G40640, AT2G40711, AT2G40720, AT2G40745, AT2G40765, AT2G40770,
AT2G40820, AT2G40925, AT2G40990, AT2G41020, AT2G41150, AT2G41170, AT2G41178, AT2G41190, AT2G41225, AT2G41270, AT2G41330, AT2G41360, AT2G41380, AT2G41410, AT2G41415, AT2G41445, AT2G41451, AT2G41473, AT2G41550, AT2G41610, AT2G41745, AT2G41750, AT2G41770, AT2G41780, AT2G41800,
AT2G41820, AT2G41890, AT2G41920, AT2G41930, AT2G41945, AT2G41950, AT2G41970, AT2G42170, AT2G42180, AT2G42247, AT2G42270, AT2G42290, AT2G42300, AT2G42330, AT2G42350, AT2G42370, AT2G42450, AT2G42460, AT2G42470, AT2G42480, AT2G42510, AT2G42550, AT2G42560, AT2G42670, AT2G42730,
AT2G42760, AT2G42835, AT2G42860, AT2G42900, AT2G42930, AT2G42960, AT2G42990, AT2G43030, AT2G43120, AT2G43150, AT2G43160, AT2G43180, AT2G43210, AT2G43230, AT2G43240, AT2G43255, AT2G43340, AT2G43610, AT2G43620, AT2G43700, AT2G43740, AT2G43745, AT2G43860, AT2G43865, AT2G43880,
AT2G43890, AT2G43930, AT2G43945, AT2G43960, AT2G44000, AT2G44020, AT2G44070, AT2G44130, AT2G44195, AT2G44220, AT2G44230, AT2G44240, AT2G44255, AT2G44280, AT2G44290, AT2G44360, AT2G44370, AT2G44380, AT2G44390, AT2G44410, AT2G44430, AT2G44500, AT2G44580, AT2G44581, AT2G44670,
AT2G44760, AT2G44770, AT2G44780, AT2G44830, AT2G44925, AT2G44930, AT2G44940, AT2G45040, AT2G45120, AT2G45161, AT2G45220, AT2G45300, AT2G45315, AT2G45520, AT2G45530, AT2G45590, AT2G45700, AT2G45720, AT2G45730, AT2G45750, AT2G45820, AT2G45840, AT2G45850, AT2G45910, AT2G45940,
AT2G46050, AT2G46100, AT2G46140, AT2G46160, AT2G46170, AT2G46192, AT2G46300, AT2G46308, AT2G46375, AT2G46420, AT2G46455, AT2G46493, AT2G46494, AT2G46520, AT2G46535, AT2G46550, AT2G46600, AT2G46620, AT2G46630, AT2G46662, AT2G46690, AT2G46735, AT2G46850, AT2G46910, AT2G46940,
AT2G46995, AT2G47090, AT2G47150, AT2G47250, AT2G47310, AT2G47360, AT2G47560, AT2G47670, AT2G47740, AT2G47820, AT2G47870, AT2G47890, AT2G47970, AT2G48020, AT2G48030, AT2G48060, AT2G48075, AT2G48080, AT2G48100, AT3G01060, AT3G01085, AT3G01190, AT3G01240, AT3G01270, AT3G01311,
AT3G01319, AT3G01322, AT3G01324, AT3G01350, AT3G01430, AT3G01472, AT3G01490, AT3G01513, AT3G01572, AT3G01630, AT3G01660, AT3G01690, AT3G01790, AT3G01830, AT3G01850, AT3G01860, AT3G01870, AT3G01880, AT3G01890, AT3G01930, AT3G01950, AT3G02100, AT3G02120, AT3G02125, AT3G02250,
AT3G02300, AT3G02400, AT3G02430, AT3G02480, AT3G02500, AT3G02510, AT3G02530, AT3G02590, AT3G02650, AT3G02670, AT3G02750, AT3G02790, AT3G02840, AT3G03000, AT3G03080, AT3G03140, AT3G03270, AT3G03290, AT3G03320, AT3G03400, AT3G03405, AT3G03440, AT3G03500, AT3G03510, AT3G03610,
AT3G03626, AT3G03670, AT3G03726, AT3G03770, AT3G03773, AT3G03776, AT3G03790, AT3G03852, AT3G03855, AT3G03880, AT3G03920, AT3G03930, AT3G03960, AT3G04000, AT3G04010, AT3G04050, AT3G04150, AT3G04184, AT3G04200, AT3G04330, AT3G04490, AT3G04500, AT3G04545, AT3G04590, AT3G04640,
AT3G04660, AT3G04715, AT3G04750, AT3G04830, AT3G04840, AT3G04960, AT3G04990, AT3G04997, AT3G05070, AT3G05130, AT3G05150, AT3G05155, AT3G05160, AT3G05165, AT3G05170, AT3G05180, AT3G05190, AT3G05220, AT3G05260, AT3G05270, AT3G05280, AT3G05320, AT3G05327, AT3G05340, AT3G05345,
AT3G05350, AT3G05390, AT3G05450, AT3G05460, AT3G05470, AT3G05540, AT3G05600, AT3G05602, AT3G05620, AT3G05640, AT3G05685, AT3G05741, AT3G05746, AT3G05770, AT3G05810, AT3G05830, AT3G05858, AT3G05900, AT3G05905, AT3G05910, AT3G05935, AT3G05936, AT3G05937, AT3G05950, AT3G05980,
AT3G05990, AT3G06000, AT3G06035, AT3G06070, AT3G06090, AT3G06125, AT3G06142, AT3G06145, AT3G06180, AT3G06240, AT3G06270, AT3G06280, AT3G06310, AT3G06330, AT3G06390, AT3G06460, AT3G06470, AT3G06590, AT3G06600, AT3G06620, AT3G06630, AT3G06640, AT3G06770, AT3G06778, AT3G06780,
AT3G06880, AT3G06920, AT3G06990, AT3G07025, AT3G07070, AT3G07080, AT3G07090, AT3G07120, AT3G07180, AT3G07195, AT3G07230, AT3G07250, AT3G07310, AT3G07320, AT3G07450, AT3G07510, AT3G07570, AT3G07590, AT3G07620, AT3G07670, AT3G07700, AT3G07730, AT3G07810, AT3G07820, AT3G07830,
AT3G07840, AT3G07890, AT3G07930, AT3G08000, AT3G08490, AT3G08530, AT3G08570, AT3G08670, AT3G08740, AT3G08762, AT3G08820, AT3G08870, AT3G08943, AT3G09010, AT3G09085, AT3G09100, AT3G09160, AT3G09180, AT3G09320, AT3G09330, AT3G09470, AT3G09510, AT3G09550, AT3G09760, AT3G09830,
AT3G09870, AT3G09930, AT3G09950, AT3G09975, AT3G10080, AT3G10210, AT3G10240, AT3G10320, AT3G10330, AT3G10350, AT3G10405, AT3G10430, AT3G10460, AT3G10470, AT3G10540, AT3G10585, AT3G10590, AT3G10680, AT3G10720, AT3G10750, AT3G10820, AT3G10880, AT3G10910, AT3G10912, AT3G10986,
AT3G10990, AT3G11070, AT3G11130, AT3G11180, AT3G11280, AT3G11300, AT3G11310, AT3G11320, AT3G11350, AT3G11370, AT3G11380, AT3G11385, AT3G11405, AT3G11415, AT3G11490, AT3G11510, AT3G11560, AT3G11580, AT3G11590, AT3G11600, AT3G11673, AT3G11740, AT3G11760, AT3G11773, AT3G11780,
AT3G11850, AT3G11920, AT3G11930, AT3G11960, AT3G11964, AT3G12100, AT3G12180, AT3G12190, AT3G12420, AT3G12540, AT3G12640, AT3G12710, AT3G12730, AT3G12775, AT3G12830, AT3G12840, AT3G12850, AT3G12880, AT3G12910, AT3G13010, AT3G13130, AT3G13140, AT3G13226, AT3G13228, AT3G13229,
AT3G13275, AT3G13403, AT3G13420, AT3G13430, AT3G13432, AT3G13500, AT3G13525, AT3G13590, AT3G13594, AT3G13600, AT3G13610, AT3G13630, AT3G13660, AT3G13662, AT3G13680, AT3G13686, AT3G13690, AT3G13700, AT3G13780, AT3G13800, AT3G13820, AT3G13825, AT3G13830, AT3G13840, AT3G13898,
AT3G13910, AT3G13940, AT3G13965, AT3G13980, AT3G14030, AT3G14060, AT3G14120, AT3G14140, AT3G14170, AT3G14172, AT3G14200, AT3G14240, AT3G14250, AT3G14360, AT3G14380, AT3G14395, AT3G14430, AT3G14452, AT3G14470, AT3G14475, AT3G14480, AT3G14500, AT3G14515, AT3G14520, AT3G14530,
AT3G14560, AT3G14595, AT3G14710, AT3G14760, AT3G14840, AT3G14855, AT3G14970, AT3G14981, AT3G15040, AT3G15055, AT3G15090, AT3G15115, AT3G15220, AT3G15240, AT3G15330, AT3G15350, AT3G15450, AT3G15490, AT3G15518, AT3G15534, AT3G15570, AT3G15605, AT3G15610, AT3G15700, AT3G15720,
AT3G15760, AT3G15770, AT3G15810, AT3G15830, AT3G15860, AT3G15940, AT3G15960, AT3G15970, AT3G16175, AT3G16180, AT3G16200, AT3G16210, AT3G16280, AT3G16350, AT3G16370, AT3G16510, AT3G16560, AT3G16580, AT3G16600, AT3G16610, AT3G16650, AT3G16680, AT3G16780, AT3G16850, AT3G16880,
AT3G17060, AT3G17110, AT3G17260, AT3G17265, AT3G17280, AT3G17340, AT3G17350, AT3G17365, AT3G17380, AT3G17410, AT3G17520, AT3G17540, AT3G17570, AT3G17580, AT3G17740, AT3G17770, AT3G17890, AT3G17920, AT3G17950, AT3G18050, AT3G18120, AT3G18170, AT3G18180, AT3G18230, AT3G18250,
AT3G18280, AT3G18282, AT3G18330, AT3G18450, AT3G18460, AT3G18530, AT3G18535, AT3G18570, AT3G18670, AT3G18720, AT3G18773, AT3G18840, AT3G18900, AT3G18950, AT3G18957, AT3G19000, AT3G19002, AT3G19010, AT3G19045, AT3G19055, AT3G19085, AT3G19200, AT3G19230, AT3G19240, AT3G19274,
AT3G19310, AT3G19320, AT3G19330, AT3G19390, AT3G19400, AT3G19410, AT3G19430, AT3G19460, AT3G19470, AT3G19480, AT3G19508, AT3G19530, AT3G19540, AT3G19595, AT3G19610, AT3G19615, AT3G19620, AT3G19800, AT3G19895, AT3G19920, AT3G19940, AT3G19990, AT3G20160, AT3G20200, AT3G20220,
AT3G20270, AT3G20280, AT3G20300, AT3G20360, AT3G20460, AT3G20541, AT3G20610, AT3G20620, AT3G20640, AT3G20650, AT3G20655, AT3G20700, AT3G20710, AT3G20720, AT3G20730, AT3G20850, AT3G20870, AT3G20898, AT3G20975, AT3G20980, AT3G20990, AT3G21040, AT3G21050, AT3G21080, AT3G21100,
AT3G21120, AT3G21130, AT3G21210, AT3G21215, AT3G21300, AT3G21320, AT3G21330, AT3G21338, AT3G21340, AT3G21470, AT3G21490, AT3G21530, AT3G21570, AT3G21650, AT3G21660, AT3G21680, AT3G21755, AT3G21781, AT3G21791, AT3G21810, AT3G21920, AT3G21945, AT3G22030, AT3G22072, AT3G22104,
AT3G22133, AT3G22150, AT3G22160, AT3G22270, AT3G22340, AT3G22410, AT3G22415, AT3G22421, AT3G22436, AT3G22440, AT3G22540, AT3G22560, AT3G22600, AT3G22700, AT3G22720, AT3G22723, AT3G22730, AT3G22770, AT3G22810, AT3G22870, AT3G22910, AT3G22920, AT3G22961, AT3G22968, AT3G22970,
AT3G22980, AT3G23040, AT3G23060, AT3G23080, AT3G23090, AT3G23171, AT3G23175, AT3G23190, AT3G23200, AT3G23245, AT3G23255, AT3G23270, AT3G23310, AT3G23360, AT3G23370, AT3G23390, AT3G23420, AT3G23460, AT3G23470, AT3G23480, AT3G23510, AT3G23530, AT3G23605, AT3G23620, AT3G23685,
AT3G23760, AT3G23770, AT3G23870, AT3G23880, AT3G23900, AT3G23960, AT3G23970, AT3G24060, AT3G24070, AT3G24093, AT3G24100, AT3G24200, AT3G24210, AT3G24216, AT3G24230, AT3G24240, AT3G24250, AT3G24255, AT3G24260, AT3G24420, AT3G24450, AT3G24460, AT3G24465, AT3G24490, AT3G24518,
AT3G24530, AT3G24535, AT3G24580, AT3G24615, AT3G24670, AT3G24690, AT3G24710, AT3G24750, AT3G24780, AT3G24840, AT3G25013, AT3G25030, AT3G25120, AT3G25200, AT3G25260, AT3G25290, AT3G25400, AT3G25410, AT3G25430, AT3G25450, AT3G25460, AT3G25485, AT3G25490, AT3G25510, AT3G25550,
AT3G25570, AT3G25572, AT3G25577, AT3G25580, AT3G25590, AT3G25597, AT3G25600, AT3G25610, AT3G25630, AT3G25640, AT3G25719, AT3G25795, AT3G25805, AT3G25850, AT3G25870, AT3G25960, AT3G26010, AT3G26050, AT3G26130, AT3G26140, AT3G26250, AT3G26260, AT3G26390, AT3G26440, AT3G26470,
AT3G26486, AT3G26490, AT3G26511, AT3G26540, AT3G26580, AT3G26742, AT3G26782, AT3G26800, AT3G26805, AT3G26820, AT3G26880, AT3G26910, AT3G26930, AT3G26935, AT3G27030, AT3G27050, AT3G27090, AT3G27150, AT3G27200, AT3G27210, AT3G27220, AT3G27230, AT3G27250, AT3G27327, AT3G27331,
AT3G27340, AT3G27390, AT3G27400, AT3G27420, AT3G27450, AT3G27490, AT3G27500, AT3G27510, AT3G27520, AT3G27550, AT3G27630, AT3G27680, AT3G27770, AT3G27860, AT3G27870, AT3G27900, AT3G27965, AT3G28040, AT3G28140, AT3G28155, AT3G28160, AT3G28170, AT3G28190, AT3G28193, AT3G28223,
AT3G28270, AT3G28295, AT3G28350, AT3G28370, AT3G28400, AT3G28412, AT3G28420, AT3G28490, AT3G28510, AT3G28540, AT3G28560, AT3G28570, AT3G28580, AT3G28590, AT3G28600, AT3G28610, AT3G28640, AT3G28670, AT3G28674, AT3G28705, AT3G28770, AT3G28780, AT3G28790, AT3G28810, AT3G28830,
AT3G28900, AT3G28915, AT3G28918, AT3G28923, AT3G28940, AT3G28980, AT3G28985, AT3G29033, AT3G29034, AT3G29037, AT3G29050, AT3G29060, AT3G29075, AT3G29078, AT3G29110, AT3G29130, AT3G29152, AT3G29153, AT3G29156, AT3G29240, AT3G29265, AT3G29300, AT3G29340, AT3G29385, AT3G29520,
AT3G29577, AT3G29578, AT3G29618, AT3G29630, AT3G29633, AT3G29635, AT3G29641, AT3G29680, AT3G29710, AT3G29725, AT3G29760, AT3G29772, AT3G29774, AT3G29782, AT3G29783, AT3G29788, AT3G29792, AT3G29800, AT3G29820, AT3G29970, AT3G30110, AT3G30122, AT3G30170, AT3G30213, AT3G30214,
AT3G30216, AT3G30280, AT3G30300, AT3G30320, AT3G30335, AT3G30390, AT3G30393, AT3G30520, AT3G30620, AT3G30630, AT3G30685, AT3G30700, AT3G30705, AT3G30714, AT3G30716, AT3G30745, AT3G30749, AT3G30778, AT3G30805, AT3G30827, AT3G30839, AT3G30841, AT3G30843, AT3G30849, AT3G30875,
AT3G31005, AT3G31314, AT3G31317, AT3G31365, AT3G31367, AT3G31460, AT3G31910, AT3G31915, AT3G31935, AT3G31950, AT3G31970, AT3G32031, AT3G32032, AT3G32040, AT3G32043, AT3G32050, AT3G32112, AT3G32115, AT3G32240, AT3G32383, AT3G32387, AT3G32465, AT3G32893, AT3G32897, AT3G32925,
AT3G32930, AT3G32966, AT3G32970, AT3G33005, AT3G33030, AT3G33055, AT3G33058, AT3G33070, AT3G33073, AT3G33097, AT3G33115, AT3G33124, AT3G33130, AT3G33131, AT3G33157, AT3G33163, AT3G33187, AT3G33193, AT3G33545, AT3G40640, AT3G42054, AT3G42090, AT3G42110, AT3G42150, AT3G42178,
AT3G42180, AT3G42190, AT3G42230, AT3G42260, AT3G42290, AT3G42313, AT3G42330, AT3G42350, AT3G42386, AT3G42390, AT3G42430, AT3G42445, AT3G42466, AT3G42520, AT3G42545, AT3G42550, AT3G42553, AT3G42556, AT3G42610, AT3G42622, AT3G42645, AT3G42711, AT3G42714, AT3G42716, AT3G42722,
AT3G42766, AT3G42770, AT3G42794, AT3G42800, AT3G42820, AT3G42835, AT3G42837, AT3G42886, AT3G42890, AT3G42910, AT3G42920, AT3G42950, AT3G43123, AT3G43144, AT3G43180, AT3G43220, AT3G43230, AT3G43250, AT3G43251, AT3G43291, AT3G43302, AT3G43358, AT3G43431, AT3G43510, AT3G43522,
AT3G43573, AT3G43575, AT3G43590, AT3G43622, AT3G43710, AT3G43750, AT3G43760, AT3G43770, AT3G43835, AT3G43863, AT3G43910, AT3G43930, AT3G43950, AT3G44000, AT3G44005, AT3G44060, AT3G44090, AT3G44091, AT3G44093, AT3G44096, AT3G44100, AT3G44150, AT3G44170, AT3G44190, AT3G44220,
AT3G44262, AT3G44264, AT3G44370, AT3G44380, AT3G44400, AT3G44450, AT3G44590, AT3G44605, AT3G44610, AT3G44630, AT3G44640, AT3G44700, AT3G44705, AT3G44710, AT3G44717, AT3G44755, AT3G44757, AT3G44760, AT3G44765, AT3G44770, AT3G44780, AT3G44796, AT3G44810, AT3G44820, AT3G44840,
AT3G44935, AT3G44940, AT3G44960, AT3G44970, AT3G45030, AT3G45050, AT3G45110, AT3G45120, AT3G45180, AT3G45190, AT3G45210, AT3G45243, AT3G45250, AT3G45253, AT3G45260, AT3G45310, AT3G45330, AT3G45390, AT3G45450, AT3G45480, AT3G45500, AT3G45510, AT3G45525, AT3G45540, AT3G45560,
AT3G45570, AT3G45577, AT3G45580, AT3G45638, AT3G45670, AT3G45730, AT3G45750, AT3G45760, AT3G45790, AT3G45800, AT3G45810, AT3G45820, AT3G45850, AT3G45851, AT3G45900, AT3G45910, AT3G45935, AT3G45965, AT3G46050, AT3G46070, AT3G46170, AT3G46186, AT3G46260, AT3G46280, AT3G46340,
AT3G46345, AT3G46360, AT3G46370, AT3G46380, AT3G46384, AT3G46420, AT3G46450, AT3G46470, AT3G46490, AT3G46500, AT3G46540, AT3G46570, AT3G46650, AT3G46690, AT3G46700, AT3G46710, AT3G46720, AT3G46760, AT3G46800, AT3G46810, AT3G46840, AT3G46850, AT3G46860, AT3G46870, AT3G46890,
AT3G46930, AT3G46990, AT3G47010, AT3G47020, AT3G47021, AT3G47030, AT3G47110, AT3G47170, AT3G47180, AT3G47190, AT3G47240, AT3G47330, AT3G47342, AT3G47370, AT3G47400, AT3G47410, AT3G47540, AT3G47610, AT3G47630, AT3G47660, AT3G47670, AT3G47875, AT3G47920, AT3G47940, AT3G47980,
AT3G48070, AT3G48080, AT3G48185, AT3G48195, AT3G48208, AT3G48209, AT3G48235, AT3G48240, AT3G48275, AT3G48346, AT3G48380, AT3G48400, AT3G48450, AT3G48510, AT3G48515, AT3G48523, AT3G48550, AT3G48650, AT3G48710, AT3G48745, AT3G48760, AT3G48770, AT3G48790, AT3G48840, AT3G48940,
AT3G48950, AT3G49040, AT3G49051, AT3G49055, AT3G49060, AT3G49070, AT3G49140, AT3G49150, AT3G49160, AT3G49190, AT3G49200, AT3G49220, AT3G49230, AT3G49300, AT3G49305, AT3G49310, AT3G49330, AT3G49350, AT3G49400, AT3G49460, AT3G49480, AT3G49510, AT3G49520, AT3G49550, AT3G49630,
AT3G49650, AT3G49710, AT3G49744, AT3G49800, AT3G49810, AT3G49832, AT3G49840, AT3G49890, AT3G49925, AT3G49930, AT3G49950, AT3G49970, AT3G50010, AT3G50030, AT3G50050, AT3G50120, AT3G50123, AT3G50150, AT3G50180, AT3G50190, AT3G50230, AT3G50270, AT3G50280, AT3G50290, AT3G50295,
AT3G50300, AT3G50340, AT3G50376, AT3G50380, AT3G50390, AT3G50400, AT3G50520, AT3G50550, AT3G50590, AT3G50610, AT3G50620, AT3G50640, AT3G50651, AT3G50665, AT3G50674, AT3G50710, AT3G50751, AT3G50835, AT3G50880, AT3G50900, AT3G50910, AT3G51050, AT3G51057, AT3G51090, AT3G51120,
AT3G51130, AT3G51150, AT3G51190, AT3G51220, AT3G51250, AT3G51265, AT3G51325, AT3G51330, AT3G51340, AT3G51360, AT3G51390, AT3G51410, AT3G51440, AT3G51470, AT3G51530, AT3G51560, AT3G51580, AT3G51636, AT3G51660, AT3G51670, AT3G51690, AT3G51700, AT3G51720, AT3G51730, AT3G51760,
AT3G51870, AT3G52210, AT3G52260, AT3G52320, AT3G52330, AT3G52350, AT3G52440, AT3G52460, AT3G52490, AT3G52500, AT3G52550, AT3G52561, AT3G52620, AT3G52700, AT3G52765, AT3G52800, AT3G52830, AT3G52860, AT3G52870, AT3G52900, AT3G53010, AT3G53040, AT3G53065, AT3G53190, AT3G53235,
AT3G53250, AT3G53270, AT3G53330, AT3G53370, AT3G53400, AT3G53402, AT3G53490, AT3G53550, AT3G53580, AT3G53590, AT3G53611, AT3G53630, AT3G53640, AT3G53810, AT3G53820, AT3G53840, AT3G53940, AT3G53960, AT3G53990, AT3G54000, AT3G54040, AT3G54100, AT3G54130, AT3G54150, AT3G54200,
AT3G54240, AT3G54290, AT3G54310, AT3G54390, AT3G54410, AT3G54440, AT3G54520, AT3G54570, AT3G54740, AT3G54780, AT3G54800, AT3G54802, AT3G54804, AT3G54940, AT3G54980, AT3G55020, AT3G55080, AT3G55160, AT3G55190, AT3G55240, AT3G55420, AT3G55470, AT3G55550, AT3G55600, AT3G55650,
AT3G55670, AT3G55700, AT3G55710, AT3G55720, AT3G55810, AT3G55820, AT3G55840, AT3G55890, AT3G55920, AT3G55940, AT3G56050, AT3G56060, AT3G56080, AT3G56140, AT3G56180, AT3G56220, AT3G56230, AT3G56260, AT3G56275, AT3G56277, AT3G56280, AT3G56330, AT3G56350, AT3G56360, AT3G56410,
AT3G56520, AT3G56580, AT3G56590, AT3G56600, AT3G56680, AT3G56720, AT3G56740, AT3G56760, AT3G56790, AT3G56810, AT3G56880, AT3G56891, AT3G56900, AT3G56930, AT3G57020, AT3G57030, AT3G57100, AT3G57157, AT3G57250, AT3G57280, AT3G57400, AT3G57420, AT3G57440, AT3G57450, AT3G57460,
AT3G57540, AT3G57580, AT3G57630, AT3G57640, AT3G57680, AT3G57790, AT3G57800, AT3G57840, AT3G57850, AT3G57930, AT3G57940, AT3G57950, AT3G57958, AT3G58020, AT3G58035, AT3G58050, AT3G58140, AT3G58210, AT3G58220, AT3G58230, AT3G58240, AT3G58250, AT3G58280, AT3G58310, AT3G58330,
AT3G58340, AT3G58347, AT3G58360, AT3G58390, AT3G58400, AT3G58410, AT3G58420, AT3G58430, AT3G58450, AT3G58470, AT3G58520, AT3G58730, AT3G58795, AT3G58820, AT3G58860, AT3G58877, AT3G58880, AT3G58900, AT3G58920, AT3G59020, AT3G59052, AT3G59068, AT3G59070, AT3G59080, AT3G59110,
AT3G59160, AT3G59170, AT3G59200, AT3G59240, AT3G59260, AT3G59270, AT3G59340, AT3G59350, AT3G59440, AT3G59450, AT3G59455, AT3G59460, AT3G59480, AT3G59510, AT3G59580, AT3G59610, AT3G59640, AT3G59680, AT3G59710, AT3G59730, AT3G59765, AT3G59830, AT3G59840, AT3G59845, AT3G59860,
AT3G60060, AT3G60075, AT3G60090, AT3G60110, AT3G60150, AT3G60180, AT3G60238, AT3G60270, AT3G60328, AT3G60340, AT3G60370, AT3G60380, AT3G60410, AT3G60520, AT3G60540, AT3G60560, AT3G60565, AT3G60580, AT3G60647, AT3G60700, AT3G60710, AT3G60760, AT3G60800, AT3G60960, AT3G60961,
AT3G60972, AT3G61035, AT3G61111, AT3G61185, AT3G61290, AT3G61300, AT3G61310, AT3G61330, AT3G61390, AT3G61400, AT3G61490, AT3G61500, AT3G61560, AT3G61610, AT3G61680, AT3G61690, AT3G61720, AT3G61770, AT3G61790, AT3G61920, AT3G61930, AT3G61947, AT3G61950, AT3G61960, AT3G62050,
AT3G62070, AT3G62097, AT3G62140, AT3G62270, AT3G62336, AT3G62360, AT3G62370, AT3G62380, AT3G62422, AT3G62450, AT3G62529, AT3G62570, AT3G62590, AT3G62620, AT3G62630, AT3G62650, AT3G62730, AT3G62840, AT3G62850, AT3G62890, AT3G62950, AT3G62988, AT3G63003, AT3G63020, AT3G63050,
AT3G63233, AT3G63290, AT3G63320, AT3G63360, AT3G63380, AT3G63480, AT3G63510, AT4G00040, AT4G00124, AT4G00165, AT4G00200, AT4G00236, AT4G00270, AT4G00300, AT4G00305, AT4G00390, AT4G00467, AT4G00530, AT4G00560, AT4G00580, AT4G00600, AT4G00610, AT4G00700, AT4G00750, AT4G00752,
AT4G00780, AT4G00840, AT4G00870, AT4G00872, AT4G00920, AT4G00940, AT4G00975, AT4G01000, AT4G01023, AT4G01030, AT4G01110, AT4G01130, AT4G01150, AT4G01230, AT4G01245, AT4G01270, AT4G01280, AT4G01290, AT4G01328, AT4G01335, AT4G01380, AT4G01455, AT4G01490, AT4G01575, AT4G01610,
AT4G01640, AT4G01703, AT4G01735, AT4G01740, AT4G01760, AT4G01810, AT4G01860, AT4G01895, AT4G01910, AT4G01960, AT4G01975, AT4G02005, AT4G02030, AT4G02090, AT4G02100, AT4G02110, AT4G02120, AT4G02160, AT4G02170, AT4G02180, AT4G02190, AT4G02320, AT4G02420, AT4G02465, AT4G02480,
AT4G02630, AT4G02650, AT4G02715, AT4G02733, AT4G02740, AT4G02750, AT4G02800, AT4G02870, AT4G03010, AT4G03135, AT4G03150, AT4G03180, AT4G03200, AT4G03220, AT4G03285, AT4G03290, AT4G03292, AT4G03340, AT4G03364, AT4G03380, AT4G03420, AT4G03450, AT4G03460, AT4G03470, AT4G03505,
AT4G03580, AT4G03590, AT4G03620, AT4G03630, AT4G03660, AT4G03740, AT4G03780, AT4G03811, AT4G03816, AT4G03827, AT4G03873, AT4G03876, AT4G03914, AT4G03935, AT4G03965, AT4G03975, AT4G04090, AT4G04100, AT4G04120, AT4G04170, AT4G04260, AT4G04316, AT4G04320, AT4G04340, AT4G04360,
AT4G04380, AT4G04393, AT4G04404, AT4G04405, AT4G04410, AT4G04420, AT4G04423, AT4G04460, AT4G04480, AT4G04525, AT4G04547, AT4G04680, AT4G04690, AT4G04693, AT4G04730, AT4G04750, AT4G04820, AT4G04880, AT4G04940, AT4G04960, AT4G04972, AT4G04980, AT4G04990, AT4G05060, AT4G05071,
AT4G05170, AT4G05220, AT4G05240, AT4G05260, AT4G05265, AT4G05310, AT4G05340, AT4G05370, AT4G05380, AT4G05430, AT4G05460, AT4G05470, AT4G05490, AT4G05494, AT4G05495, AT4G05497, AT4G05540, AT4G05583, AT4G05590, AT4G05632, AT4G05918, AT4G06479, AT4G06491, AT4G06494, AT4G06497,
AT4G06498, AT4G06512, AT4G06525, AT4G06526, AT4G06529, AT4G06537, AT4G06546, AT4G06548, AT4G06556, AT4G06557, AT4G06559, AT4G06565, AT4G06570, AT4G06594, AT4G06608, AT4G06617, AT4G06635, AT4G06642, AT4G06644, AT4G06646, AT4G06654, AT4G06658, AT4G06676, AT4G06680, AT4G06724,
AT4G06748, AT4G07408, AT4G07454, AT4G07460, AT4G07470, AT4G07507, AT4G07510, AT4G07516, AT4G07530, AT4G07720, AT4G07730, AT4G07738, AT4G07740, AT4G07803, AT4G07806, AT4G07820, AT4G07869, AT4G07896, AT4G07915, AT4G07950, AT4G07990, AT4G08028, AT4G08030, AT4G08038, AT4G08050,
AT4G08053, AT4G08056, AT4G08090, AT4G08096, AT4G08107, AT4G08108, AT4G08135, AT4G08160, AT4G08190, AT4G08200, AT4G08263, AT4G08280, AT4G08310, AT4G08330, AT4G08340, AT4G08351, AT4G08360, AT4G08510, AT4G08520, AT4G08530, AT4G08550, AT4G08555, AT4G08596, AT4G08610, AT4G08640
